# phosphatidylinositol phosphate 5-phosphatase activity

Organism: Homo sapiens
Source: Harmonizome dataset GO Molecular Function Annotations 2023
Set type: molecular function
Association: gene-molecular function associations from curated gene annotations
Measurement: association by literature curation

Catalysis of the removal of the 5-phosphate group of a phosphatidylinositol phosphate. (Gene Ontology, GO_0034595)

Genes (12):
- INPP5J (inositol polyphosphate-5-phosphatase J)
- SYNJ2 (synaptojanin 2)
- OCRL (OCRL inositol polyphosphate-5-phosphatase)
- INPP5B (inositol polyphosphate-5-phosphatase B)
- INPPL1 (inositol polyphosphate phosphatase like 1)
- PTPMT1 (protein tyrosine phosphatase mitochondrial 1)
- PMPCA (peptidase, mitochondrial processing subunit alpha)
- FIG4 (FIG4 phosphoinositide 5-phosphatase)
- INPP5K (inositol polyphosphate-5-phosphatase K)
- PIKFYVE (phosphoinositide kinase, FYVE-type zinc finger containing)
- INPP5D (inositol polyphosphate-5-phosphatase D)
- SYNJ1 (synaptojanin 1)

Link: http://amigo.geneontology.org/amigo/term/GO:0034595
